Relations of Homo sapiens BMP5 in curated interaction databases, through Pathway Commons

BMP5 interacts with ANKRD46 (IntAct/BioGRID) [PMID 28514442]; BMPR1A (HPRD) [PMID 11580864]; CHRDL2 (HPRD) [PMID 14660436]; FST (HPRD) [PMID 11580864]; HBB (IntAct/BioGRID) [PMID 28514442, 33961781]; HNF4A (BIND) [PMID 14988562]; MEOX2 (BioGRID) [PMID 32296183]; NOG (HPRD) [PMID 11580864]; VWA8 (IntAct/BioGRID) [PMID 28514442, 33961781].